Organism: Xenopus tropicalis
Source: Alliance of Genome Resources disease annotations
Evidence codes: IEA electronic annotation

Associated genes (1):
- mars2 (methionyl-tRNA synthetase 2, mitochondrial): implicated via orthology, IEA based on MARS2 (Hsa)

Disease: combined oxidative phosphorylation deficiency 25
A combined oxidative phosphorylation deficiency that has material basis in homozygous or compound heterozygous mutation in the MARS2 gene on chromosome 2q33.1.
Identifier: DOID:0111468
Synonyms: COMBINED OXIDATIVE PHOSPHORYLATION DEFECT TYPE 25; COXPD25
Parent terms: is a autosomal recessive disease; is a combined oxidative phosphorylation deficiency
